Compounds and their targets, Probes & Drugs
Organism: Homo sapiens

NF546: P2RY11 (agonist; biochemical pActivity 6.27); F11 (biochemical pActivity 5.13)
NF340: P2RY11 (antagonist; biochemical pActivity 7.22)
NF157: P2RY11 (antagonist; biochemical pActivity 7.35); TIMP3 (cellular pActivity 8.81)
PD084762: P2RY11 (cellular pActivity 5.43); P2RY1 (cellular pActivity 8.15)
PD084704: P2RY11 (cellular pActivity 5.75); P2RY1 (cellular pActivity 8.18)
PD082073: P2RY11 (cellular pActivity 6.0); P2RY1 (cellular pActivity 7.05)
R-138727: P2RY12 (antagonist; biochemical pActivity 5.2)
PD050278: P2RY12 (antagonist; biochemical pActivity 5.4); P2RY13 (antagonist; biochemical pActivity 5.6)
pCMPS: P2RY12 (antagonist; biochemical pActivity 5.9); AQP1 (inhibitor)
INS49266: P2RY12 (antagonist; biochemical pActivity 6.28)
BX 048: P2RY12 (antagonist; biochemical pActivity 6.5)
PMID23083103C4: P2RY12 (antagonist; biochemical pActivity 6.9)
clopidogrel (active metabolite): P2RY12 (antagonist; biochemical pActivity 6.9)
PMID22984835C4: P2RY12 (antagonist; biochemical pActivity 6.9; cellular pActivity 6.86)
BX 667: P2RY12 (antagonist; biochemical pActivity 7.0; cellular pActivity 7.07)
ELINOGREL: P2RY12 (antagonist; biochemical pActivity 7.47; cellular pActivity 7.64; drug target)
PSB-0702: P2RY12 (antagonist; biochemical pActivity 7.7)
ARL66096: P2RY12 (antagonist; biochemical pActivity 7.95)
REGRELOR: P2RY12 (antagonist; biochemical pActivity 7.95; drug target)
PMID22984835C20o: P2RY12 (antagonist; biochemical pActivity 8.1; cellular pActivity 8.11)
AR-C67085: P2RY12 (antagonist; biochemical pActivity 8.3); P2RY11 (agonist; biochemical pActivity 8.52)
PSB-22219: P2RY12 (antagonist; biochemical pActivity 8.32; cellular pActivity 9.05)
[3H]AZ12464237: P2RY12 (antagonist; biochemical pActivity 8.5)
Selatogrel: P2RY12 (antagonist; biochemical pActivity 8.7; cellular pActivity 8.82; drug target)
PSB 0739: P2RY12 (antagonist; biochemical pActivity 8.7; cellular pActivity 9.8)
INS48823: P2RY12 (biochemical pActivity 4.46); P2RY6 (agonist; biochemical pActivity 6.9; cellular pActivity 6.81)
PD241584: P2RY12 (biochemical pActivity 5.75)
PSB-0702: P2RY12 (biochemical pActivity 7.68)
SAR 216471 hydrochloride: P2RY12 (biochemical pActivity 7.77; cellular pActivity 7.77)
PD241274: P2RY12 (cellular pActivity 7.54)
CHEMBL2172272: P2RY12 (cellular pActivity 8.14)
VICAGREL: P2RY12 (inhibitor, antagonist)
CANGRELOR: P2RY12 (inhibitor, antagonist; biochemical pActivity 8.7; drug target); P2RY13 (antagonist; biochemical pActivity 8.3); GPR17 (antagonist; biochemical pActivity 8.92; cellular pActivity 9.15)
MRS2211: P2RY13 (antagonist; biochemical pActivity 5.97)
MRS2603: P2RY13 (antagonist; biochemical pActivity 6.18)
AR-C69931MX: P2RY13 (biochemical pActivity 5.2)
Uridine-Diphosphate-N-Acetylglucosamine: P2RY14 (agonist; biochemical pActivity 6.0); MURA (inhibitor)
MRS2690: P2RY14 (agonist; biochemical pActivity 6.98)
Galactose-uridine-5'-diphosphate: P2RY14 (agonist; biochemical pActivity 7.0; cellular pActivity 6.17); GPR17 (agonist; biochemical pActivity 7.44)
MRS2802: P2RY14 (agonist; biochemical pActivity 7.2)
